# SELECTIVE CYTOKINE INHIBITORY DRUG CC-1088

Organism: Homo sapiens
Source: DGIdb

Targets (4):
- PDE4A (phosphodiesterase 4A): TTD
- PDE4B (phosphodiesterase 4B): TTD
- PDE4D (phosphodiesterase 4D): TTD
- VEGFA (vascular endothelial growth factor A): NCI
